Organism: Caenorhabditis elegans
Source: WormEnrichr library GO Biological Process AutoRIF Predicted zscore
Set type: genes predicted for the term from their co-expression with genes already linked to it

Genes (200):
pitp-1, lin-2, gcy-28, unc-68, wdr-62, pdfr-1, unk-1, tat-2, fln-2, F46G10.2, mrp-2, pde-6, nrx-1, dyc-1, pezo-1, nhr-5, kin-1, unc-9, ceh-18, twk-8, unc-83, mca-2, tom-1, let-756, ets-4,
gon-2, hir-1, pes-7, spv-1, kin-2, fbxl-1, T23F2.2, unc-43, F28C1.3, Y70G10A.3, rskn-2, pat-12, catp-1, hlh-11, madf-9, camt-1, saeg-1, mgl-2, lin-18, olrn-1, C44H9.5, tpa-1, epg-5, bam-2, nhr-144,
cest-26, lfe-2, unc-13, nkb-3, gap-1, kin-29, pry-1, Y71G10AR.4, pde-4, nlg-1, C26D10.6, ccch-1, atgp-1, acy-3, nhr-97, mca-3, K03A11.5, lin-14, sma-10, egl-15, ifbp-1, F41C3.2, unc-82, gon-1, mlk-1,
ncs-2, rig-6, plc-1, akap-1, ZC190.4, gpcp-1, vhp-1, aat-5, egl-19, dapk-1, bar-1, wdfy-3, exc-7, frm-1, ptp-1, ifb-2, catp-7, ampd-1, ZK121.2, jph-1, par-1, F32B5.6, mrp-1, azin-1, F32B5.7,
unc-36, tep-1, M04C3.1, nep-2, lev-10, let-23, egl-10, rbc-1, klp-4, rpm-1, mef-2, gtl-1, cpna-1, sem-4, frm-7, Y47G6A.5, nrfl-1, Y43E12A.2, B0546.3, K05F1.6, Y102A11A.3, F49E2.2, acs-17, K02A6.3, tax-6,
C14A4.12, gfrl-1, F59E12.6, ifo-1, ifp-1, zfh-2, T13H5.1, unc-14, gei-1, xbx-5, fbl-1, daf-5, mpz-1, unc-16, ace-2, frm-3, tbc-14, nhr-14, unc-53, nhx-4, dlk-1, eat-6, vab-10, hif-1, srr-4,
T01E8.1, nhr-45, F54D1.6, eps-8, sma-9, tps-1, C34F6.10, egl-4, egl-44, ncr-1, plc-2, unc-49, abts-3, itx-1, aex-3, T12A7.2, exc-5, nhr-88, tmem-24, kcc-2, lec-3, lin-59, tub-2, pkc-1, crim-1,
ZK470.2, F21D12.3, pld-1, unc-73, deb-1, egl-8, aakg-1, cdh-1, drh-2, trak-1, hda-4, dnbp-1, klf-1, dkf-2, soc-2, nhl-1, ist-1, slo-1, unc-103, math-26, nkb-1, mnk-1, ncx-2, lim-9, F55H12.3

Gene list: TOR signaling (GO:0031929)
